Gastric adenocarcinoma and proximal polyposis of the stomach
Homo sapiens, Orphanet rare diseases and associated genes

Gastric adenocarcinoma and proximal polyposis of the stomach (GAPPS) is a rare hereditary gastric cancer characterized by proximal gastric polyposis and increased risk of early-onset, intestinal-type adenocarcinoma of the gastric body, with no duodenal or colorectal polyposis.

Identifier: ORPHA:314022
Parent terms: is a Hereditary gastric cancer; is a Inherited cancer-predisposing syndrome

Associated genes (1):
- APC (APC regulator of Wnt signaling pathway): disease-causing germline mutation(s), PMID:27087319
